# MIR377 (microRNA 377)

Organism: Homo sapiens
Source: LncTarD

Positively regulated targets (1):
- MEG3 (maternally expressed 3): Glioma, cell migration(-);cell invasion(-);apoptosis process(+); PMID 31378455
